ZNF112 (zinc finger protein 112)
Homo sapiens, ChEA3 tissue library, urinary

Content: genes co-expressed with the factor in samples of this tissue

Co-expressed genes (300):
TAS2R14, ZNF510, MED23, ZNF181, SKIC3, ZNF222, ZNF223, ZNF155, TMX3, ZNF260, MIER3, LCA5, ZNF449, SUPT20H, DNM1L, ZNF45, MAP3K7, ZNF30, ZNF146, DOP1A, PRPF39, TPP2, NEDD1, USP45, IBTK,
YTHDC2, TRAPPC13, KIAA1586, ZDHHC17, SLC25A46, ZNF235, ZFP62, PGM3, TNPO1, ZNF443, SMARCAD1, GOPC, HCFC2, ZNF221, FANCM, BIVM-ERCC5, CTNNB1, DPY19L3, THOC1, MANEA, ASCC3, GTF3C3, TENT2, MAP4K5, WDR36,
CHM, ZFYVE16, CEP290, POT1, RIF1, PIGN, BTAF1, ZNF607, ZNF227, KIF5B, VPS45, PHF3, TM9SF3, ZNF594, XPO4, TRMT11, RBAK, WRN, MIOS, MARCHF7, FBXO38, FAM76B, MFAP3, EXOC5, C2CD5,
PGGT1B, FUBP1, ZNF180, ZMYM2, TAS2R64P, NR2C1, TAF2, WASHC4, SCFD1, SCYL2, RARS2, PHIP, ZFP30, CEP295, ZNF780B, ARMCX5, ZNF572, ATAD1, METTL4, WDR11, ZNF12, CANX, DICER1, LEMD3, DHX40,
ZNF420, PEX1, BBS10, CLTC, PMS1, ZNF559-ZNF177, SF3B1, RANBP2, ZNF214, BCLAF1, AP000866.1, GRIP1, PTAR1, CCDC14, TAS2R15P, RTTN, UFL1, PRKD3, ZSCAN23, RP3-382I10.7, CPLANE1, UTP20, TPR, PANK3, FKTN,
CCDC82, ZNF644, PRRC1, AP3B1, ZNF182, ZFP1, ERI2, PPP1R9A, PTPN13, SYNCRIP, CDC16, ZNF189, SAMTOR, DST, SIKE1, INTS8, MON2, ZNF138, ETNK1, SEC23IP, WDR75, ATG2B, MTMR7, ZNF461, CEP192,
CCNC, PTCD3, PCM1, SLC12A2, CEP350, MIS18BP1, IMPACT, G2E3, TBX18, CEP120, STXBP5, USPL1, ZNF569, PHF20L1, ZMYM4, SMCHD1, ERCC6L2, SLF2, RANBP6, ZNF41, ZNF484, ZNF229, ZNF304, NCBP1, TIA1,
ALG10B, ZNF224, CAND1, SOCS6, MFN1, PPWD1, ZNF75D, VPS50, ZNF254, ETAA1, PDS5A, ANKRD49, PRPF40A, OSBPL8, ARPC4-TTLL3, RP11-673D15.7, RAD17, NAALAD2, MIB1, TMEM117, RPL21P109, LARP4, ZBTB1, VPS13A, ZNF354C,
CHD1, ZNF25, ANAPC4, PMS2, CPAP, ZFP28, HEATR5B, ZNF92, SCAF11, XXBAC-B562F10.11, ZNF776, RIOK2, ZNF518B, PIBF1, CASD1, RNGTT, HECTD1, NIN, KRR1, HELZ, TCF12, MDN1, ELMOD2, HEATR6, GNPDA2,
ZNF680, TMEM263, MBLAC2, ZNF226, TXNDC16, PCYOX1L, RBM41, ZNF252P, SLC35A1, TTC21B, LIG4, ORC3, ZNF33A, TASOR2, RELCH, EDEM3, ZNF711, TCERG1, FAR1, OFD1, ZSCAN26, NUP58, FBN2, KIF20B, AQR,
ASPM, MAP3K4, ZNF84, TP53BP1, PRP4K, CEP162, EPHA7, N4BP2, LCORL, ZBTB33, FANCB, TRUB1, AC005307.3, CREBZF, RPAP3, ANKRD26P4, COG3, RBM39, TMTC3, RLIG1, ATR, FASTKD2, APC, ZNF529, VEZT,
CENPF, BNIP2, RP11-491H9.4, ADAMTS20, ZKSCAN8, KNL1, MACF1, DHX9, INVS, APPBP2, ZNF507, DHX15, BIRC6, REV3L, BLTP3B, PLEKHA8, TMEM167A, SRSF1, KTN1, TMEM237, PDCD11, SMG1P2, TRAPPC11, RMP64, CMTR2
